GO term: virion attachment to host cell
Species: Homo sapiens
Database: Gene Ontology annotations
Description: The process by which a virion protein binds to molecules on the host cellular surface or host cell surface projection.
Identifier: GO:0019062
Synonyms: viral absorption
Parent terms: is a adhesion of symbiont to host cell; part of viral life cycle
Child terms with annotated genes: receptor-mediated virion attachment to host cell (7); coreceptor-mediated virion attachment to host cell (1)
Aspect: biological process
Evidence codes: IEA electronic annotation; IMP mutant phenotype; TAS traceable author statement

Genes annotated directly (3):
- CLEC4M (C-type lectin domain family 4 member M): involved in, TAS PMID:11337487; IEA
- CD209 (CD209 molecule): involved in, TAS PMID:11337487; IEA
- HSP90AB1 (heat shock protein 90 alpha family class B member 1): involved in, IMP PMID:24098578

Further genes annotated to more specific terms (7):
- ACE2 (angiotensin converting enzyme 2)
- NECTIN2 (nectin cell adhesion molecule 2)
- DPP4 (dipeptidyl peptidase 4)
- GAS6 (growth arrest specific 6)
- ICAM1 (intercellular adhesion molecule 1)
- LRRC15 (leucine rich repeat containing 15)
- TMPRSS2 (transmembrane serine protease 2)
